Phenotype: Multiple palmar creases
Species: Homo sapiens
Database: Human Phenotype Ontology gene annotations
Description: The presence of multiple creases on the palm of the hand (more than the normal three major creases (distal transverse crease, proximal transverse crease, and thenar crease).
Identifier: HP:0006114
Synonyms: Multiple palm lines
Parent terms: is a Abnormal palmar crease morphology

Genes with this phenotype in their diseases (1):
- ATP6V0A2 (ATPase H+ transporting V0 subunit a2): Wrinkly skin syndrome (ORPHA:2834, very frequent)
